Organism: Danio rerio
Source: Gene Ontology annotations
Aspect: biological process
Evidence codes: IBA biological aspect of ancestor

Genes annotated directly (1):
- lacc1 (laccase domain multifunctional purine nucleosidase 1): involved in, IBA

Further genes annotated to more specific terms (12):
atp5if1a, atp5if1b, atpsckmt, pid1, prkag2a, prkag2b, prkag3b, scn1lab, slc2a6, slc38a9, tigara, tigarb

GO term: regulation of purine nucleotide metabolic process
Any process that modulates the frequency, rate or extent of purine nucleotide metabolic process.
Identifier: GO:1900542
Synonyms: regulation of purine nucleotide metabolism
Parent terms: is a regulation of nucleotide metabolic process
Regulates: regulates purine nucleotide metabolic process
Child terms with annotated genes: regulation of purine nucleotide catabolic process (8); regulation of purine nucleotide biosynthetic process (4); negative regulation of purine nucleotide metabolic process (4); regulation of NADP metabolic process (2); regulation of ATP metabolic process (12)
